# decreased myocardial fiber size

Organism: Mus musculus
Source: Mouse Genome Informatics, Mammalian Phenotype annotations of single-gene genotypes

decreased size of the terminally differentiated, non-proliferative, cardiac muscle fibers, the multinucleated muscle cells of the heart

Genes whose perturbation gives this phenotype (13):
- Actc1dt (actin, alpha, cardiac muscle 1 divergent transcript): Actc1dt<tm1Kwan>/Actc1dt<tm1Kwan> PMID:30832495
- Akt1 (Akt serine/threonine kinase 1): Akt1<tm1Mbb>/Akt1<tm1Mbb> PMID:15713641
- Cdkn1b (cyclin dependent kinase inhibitor 1B): Cdkn1b<tm1Ako>/Cdkn1b<tm1Ako> PMID:10417393
- Cxadr (coxsackie virus and adenovirus receptor): Cxadr<tm1Dvst>/Cxadr<tm1Dvst> PMID:16079292
- Ddr2 (discoidin domain receptor family, member 2): Ddr2<tm1.1(cre/Esr1*)Rcow>/Ddr2<tm1.1(cre/Esr1*)Rcow> PMID:24993042
- Emd (emerin): Emd<tm1.1Stw>/Y PMID:25274778
- Lmna (lamin A): Lmna<tm2Stw>/Lmna<tm2Stw> PMID:12748643; Lmna<Gt(S7-1F1)Sor>/Lmna<Gt(S7-1F1)Sor> PMID:21818413
- Lnhrt: Lnhrt<tm1.1Koho>/Lnhrt<tm1.1Koho> PMID:32792557
- Myoz2 (myozenin 2): Myoz2<tm1Eno>/Myoz2<tm1Eno> PMID:15543153
- Phip (pleckstrin homology domain interacting protein): Phip<Gt(RRJ571)Byg>/Phip<Gt(RRJ571)Byg> PMID:20816727
- Slc6a6 (solute carrier family 6 (neurotransmitter transporter, taurine), member 6): Slc6a6<tm1Jaz>/Slc6a6<tm1Jaz> PMID:18407290
- Tmem11 (transmembrane protein 11): Tmem11<em4Gpt>/Tmem11<em4Gpt> PMID:37286744
- Xirp2 (xin actin-binding repeat containing 2): Xirp2<tm1Jl>/Xirp2<tm1Jl> PMID:20360251

Identifier: MP:0004565
Synonyms: decreased adult cardiomyocyte size; decreased myocardial fibre size; reduced myocardial fiber size; reduced myocardial fibre size; small adult cardiomyocyte; small myocardial fiber
Parent terms: is a abnormal myocardial fiber size
